# VASOPRESSIN

Organism: Homo sapiens
Source: Probes & Drugs

Targets (4):
- AVPR2 (arginine vasopressin receptor 2): agonist; biochemical pActivity 8.5; cellular pActivity 8.87
- AVPR1A (arginine vasopressin receptor 1A): agonist; biochemical pActivity 8.9; cellular pActivity 8.96
- OXTR (oxytocin receptor): partial agonist; biochemical pActivity 8.3; cellular pActivity 8.15
- AVPR1B (arginine vasopressin receptor 1B): biochemical pActivity 9.19; cellular pActivity 8.0
